Organism: Danio rerio
Source: Alliance of Genome Resources disease annotations
Evidence codes: IEA electronic annotation

Associated genes (2):
- hdac8 (histone deacetylase 8): implicated via orthology, IEA based on HDAC8 (Hsa)
- las1l (LAS1 like ribosome biogenesis factor): implicated via orthology, IEA based on LAS1L (Hsa)

Disease: Wilson-Turner syndrome
A syndromic X-linked intellectual disability characterized by intellectual disability, truncal obesity, gynecomastia, hypogonadism, dysmorphic facial features, and short stature that has material basis in hemizygous mutation in the LAS1L gene on chromosome Xq12.
Identifier: DOID:0060814
Synonyms: LAS1L-RELATED CONDITION; MRXS6; MRXSWT; syndromic X-linked intellectual developmental disorder, Wilson-Turner type; syndromic X-linked mental retardation 6; Wilson Turner mental retardation syndrome
Parent terms: is a syndromic X-linked intellectual disability; is a X-linked recessive disease; is a gynecomastia; is a syndrome; is a obesity
